Organism: Homo sapiens
Source: Harmonizome dataset DGIdb Drug Targets 2026
Set type: drug
Association: protein-drug associations by data aggregation and curation
Measurement: association by data aggregation

Genes (16):
- KISS1R (KISS1 receptor)
- APAF1 (apoptotic peptidase activating factor 1)
- RXRA (retinoid X receptor alpha)
- RAD52 (RAD52 DNA repair protein)
- NFKB1 (nuclear factor kappa B subunit 1)
- RORC (RAR related orphan receptor C)
- TARDBP (TAR DNA binding protein)
- HTT (huntingtin)
- USP1 (ubiquitin specific peptidase 1)
- ESR1 (estrogen receptor 1)
- ATXN2 (ataxin 2)
- KCNH2 (potassium voltage-gated channel subfamily H member 2)
- IDH1 (isocitrate dehydrogenase (NADP(+)) 1)
- TP53 (tumor protein p53)
- NFE2L2 (NFE2 like bZIP transcription factor 2)
- AR (androgen receptor)

Gene list: BENZETHONIUM CHLORIDE
Link: https://dgidb.org/results?searchType=drug&searchTerms=BENZETHONIUM CHLORIDE
